PMC5354678-oncotarget-08-10531-s008.xlsx-Chea Down PIK3Ca Altered T test-Unnamed 7
Homo sapiens, Enrichr library Rummagene signatures

Study: PMC5354678
Set type: gene sets mined from supplementary tables of open-access papers
Resource: https://rummagene.com/

Labelled down (22):
- EPS15 (epidermal growth factor receptor pathway substrate 15)
- CCNE1 (cyclin E1)
- CYB561D2 (cytochrome b561 family member D2)
- CENATAC (centrosomal AT-AC splicing factor)
- ATN1 (atrophin 1)
- AKIRIN1 (akirin 1)
- ARHGEF2 (Rho/Rac guanine nucleotide exchange factor 2)
- EIF1B (eukaryotic translation initiation factor 1B)
- ANO10 (anoctamin 10)
- DAG1 (dystroglycan 1)
- PHTF2 (putative homeodomain transcription factor 2)
- C2CD2L (C2CD2 like)
- FHOD1 (formin homology 2 domain containing 1)
- ATRIP (ATR interacting protein)
- ABHD5 (abhydrolase domain containing 5, lysophosphatidic acid acyltransferase)
- ATP11A (ATPase phospholipid transporting 11A)
- CALR (calreticulin)
- CSRNP1 (cysteine and serine rich nuclear protein 1)
- AGT (angiotensinogen)
- CBL (Cbl proto-oncogene)
- CYB5R4 (cytochrome b5 reductase 4)
- ABLIM3 (actin binding LIM protein family member 3)
